Organism: Homo sapiens
Source: ChEA3 tissue library, all tissues
Content: genes co-expressed with the factor in samples of this tissue

Co-expressed genes (300):
RP11-366I13.3, RPL32P33, RP4-796I17.5, CTD-2410N18.1, PHF3, RP11-477G18.2, MTX2, SNRPGP2, RPL12P13, RPL10P14, ZNF517, RPL17P44, TRIM38, HLA-DOB, AC107983.4, RSPH9, SLTM, NAP1L1P3, RPS19P1, CASP9, CDK8, RPS12P5, CAB39P1, RP11-120J4.1, KIAA1143,
RPS12P26, POTEE, AC018738.2, ZNF622, CDCA7L, CCT8, PTX4, PDCD2, RP11-553P9.1, ICE2, CTC-539A10.7, PPAT, AC073415.2, SSB, RP11-134K1.2, RP11-64K12.1, CCL15, PRPF40A, RP11-274E7.2, RP4-559A3.7, CSE1L, GEMIN5, FBXO38, MAGEB2, BUB1B,
RPS23, RPL36A-HNRNPH2, STRBP, RP1-292B18.1, RP11-380G5.3, OR51I2, NUP54, CD1C, SMC3, DCANP1, MIS18A, SOHLH2, RP11-34E5.4, ZNF281, TRIP4, FUZ, CDK7, C5orf34, SENP1, HNRNPC, DLGAP5, XPNPEP3, MRPS18A, WAPL, XRCC5,
TXLNG, GTPBP4, AKNAD1, NLRP9, LYPLA1, RBM46, DDX10, SLITRK3, NPM1, LDHB, RP11-621K7.1, ESCO2, ZNF840P, TAF4B, CCNB3, SLC16A1, TUBBP5, EFCAB8, KIAA1210, AC006386.1, AC012005.1, TEX15, POLR3G, CTSC, MAGEB16,
KPNA7, CLEC10A, ZCCHC3, L1TD1, RIMBP3C, HNRNPR, MKRN6P, CTC-484M2.1, AC011290.5, ACCSL, BOD1, ESRP1, DNMT1, MAD2L1, C5orf47, HEATR1, RAN, RPS23P8, HENMT1, MATR3, PIGN, HELLS, TEX14BP, TUBB7P, DCAF4L2,
PAICS, CDCA2, PSME2P2, FANCI, USP37, MYO1H, AASDHPPT, CCDC117, NOC3L, GINS2, USP44, PTGES3, HSPD1, UNC50, TRIM77, WDR43, SASS6, BRCA2, RAD50, CCT6A, WDHD1, SKP2, REC114, DNAJC2, DDTL,
NLRP4, CH507-9B2.3, KRT18P37, SNX25P1, WEE2, RIF1, KRR1, PDE6C, LRPPRC, OR4F17, GATD3, TERF1, CTPS1, SNRPA, TPR, WDR48, POLA1, DDX4, MDN1, PROSER1, GLRX3, VASH2, BUB3, SNX5, NLRP13,
WDR75, RRAS2, TASOR2, G3BP1, TFAM, TUBB8P7, CCDC138, DPPA2, NOL8, CCT4, NASP, NLRP11, MAP3K4, PCNA, H1-8, RRN3, MRPL3, HSF2, U2SURP, DCP2, OOEP, ZNF121, COMMD3-BMI1, GDF9, GTF2H2C_2,
ZNF654, ZNF266, NDC1, TUBB8, HPF1, SH2D4A, FBXO5, URI1, DYNC1LI1, SMAD5, PIWIL4, ACTL8, FUBP1, ZNF649, DPPA3, PAIP1, ABCE1, RAD51AP1, HSP90AB1, HMGB3, MSH2, NAA50, SPTLC1, SRPK1, ZNF90,
PPID, RP11-366M4.11, KIF4A, SKA3, ZFP42, XPO1, MTREX, CCDC15, ZNF839, AKIRIN1, RNF138, HSF2BP, TTK, DCAF4L1, COA8, PRDM10, GPHA2, GDI2, EBLN1, STK31, C11orf40, RP1-253B10.1, RFC3, SPDL1, SNRNP40,
FBXO45, CCT3, TUBB8P4, RANBP2, MTHFD2, CENPU, TPRXL, SMC6, NEU3, CHEK1, ZNF732, NUP37, ABHD12B, CNBD1, CIP2A, DAZL, CAND1, DMRTB1, IGBP1, WDR3, DKC1, UBA2, IARS1, RPL17P33, INTS14,
ZNF215, COA5, MRPL15, DSCC1, HAUS6, RBPMS2, CCT5, CDC6, MED14, BLM, RTTN, NCAPG, STRAP, EXO1, DDX50, RBM27, PRELID2, DCAF12L1, MSH3, UNG, MFF, RPS24P8, ARL6IP6, MCM3, CDC25A

Transcription factor: NFXL1 (nuclear transcription factor, X-box binding like 1)
